Organism: Homo sapiens
Source: miEAA, GO Annotations indirect mature

microRNAs (5):
hsa-miR-9-5p, hsa-miR-24-3p, hsa-miR-106b-5p, hsa-miR-377-3p, hsa-miR-125a-5p

microRNA set: transdifferentiation (GO:0060290)
